# tetrahydrofolylpolyglutamate metabolic process

Organism: Dictyostelium discoideum
Source: Gene Ontology annotations
Aspect: biological process
Evidence codes: IBA biological aspect of ancestor

The chemical reactions and pathways involving tetrahydrofolylpolyglutamate, a folate derivative comprising tetrahydrofolate attached to a chain of glutamate residues.

Genes annotated directly (2):
- gghB (gamma-glutamyl hydrolase): involved in, IBA
- gghA (gamma-glutamyl hydrolase): involved in, IBA

Further genes annotated to more specific terms (1):
folC

Identifier: GO:0046900
Synonyms: tetrahydrofolyl-[Glu](n) metabolic process; tetrahydrofolyl-[Glu](n) metabolism; tetrahydrofolylpolyglutamate metabolism
Parent terms: is a folic acid-containing compound metabolic process
Child terms with annotated genes: tetrahydrofolylpolyglutamate biosynthetic process (1)
